# 15940270-Figure2D

Organism: Homo sapiens
Source: Harmonizome dataset GeneSigDB Published Gene Signatures
Set type: PubMedID
Association: gene-PubMedID associations by PubMedID of publication reporting gene signature
Measurement: association by data aggregation

Genes (110):
CETN1, GOLGA1, SIGMAR1, POLR2I, FLII, CDH8, BIRC3, NDUFS8, FLNA, TMEM94, NDUFB7, SRP72, RBBP4, SERPINA3, AIMP2, GLI3, KRT8, CKS2, PROCR, KRT7, COL11A1, ELF2, RBBP7, CSE1L, HNRNPM,
JCHAIN, ACADM, TH, POLD2, SALL2, REG1CP, MET, HYAL2, SULT1A1, METAP2, TNFRSF1A, MARK3, AR, SAFB, RAE1, FBN2, SPEG, LAMB1, ATP1B1, GBA1, SIRPB1, NHLH1, MMP2, AHCY, DUSP4,
SRI, GTF2B, GSTP1, EMG1, RAB11A, CBX1, ODF1, CCNE1, CCL7, FUT3, TBCE, CELA3A, GGH, BBS9, PSMD4, FEV, MAP1A, QARS, CXADR, KRT6A, GMFB, AEBP1, ATM, CCR9, NOP14-AS1,
SEPHS2, MMD, ARL4D, SLC4A2, LDHB, ACAA2, DNAJC7, KRT19, TRIB1, HSD17B4, PUDP, LMO4, SHROOM2, LIMK2, ANXA8, UBB, XRCC6, LRRC17, PNN, TSPAN3, NELL2, RBM39, KRT18, ANXA3, SULT1A4,
GCSH, PSG11, GALE, CAPZA2, TGM4, CAPG, CFLAR, HOXB7, SET, DCUN1D4

Study: PMID:15940270
Link: http://genesigdb.org/genesigdb/signaturedetail.jsp?signatureId=15940270-Figure2D
